Organism: Homo sapiens
Source: MSigDB 2026.2.Hs, GO biological process

Members (109):
ADRA2A, BRAP, CCNA2, CDK2, CDKN1A, CDKN2A, CRKL, CTBP1, DAB2IP, DHCR24, DOK1, DOK2, DOK3, EPHB2, EPO, ERAS, FBP1, FGF10, FGF2, FLCN, FOXM1, G3BP1, GNB1, GRAP, GRAP2,
GRB2, HRAS, IGF1, KRAS, KSR1, KSR2, LAT, LZTR1, MAPKAP1, MAPKAPK5, MFN2, MMD2, MRAS, NF1, NGF, NOTCH1, NOTCH2, NRAS, NTN1, NTRK1, NUP62, PARK7, PICALM, PLCE1, PLD1,
PLK2, PPP1CA, PPP1CB, PPP1CC, PPP2CB, RABL3, RALA, RALB, RALGDS, RAPGEF1, RAPGEF2, RAPGEF5, RAPGEF6, RASA2, RASA3, RASA4, RASA4B, RASAL1, RASAL3, RASGEF1A, RASGEF1B, RASGEF1C, RASGRF1, RASGRF2, RASGRP1,
RASGRP2, RASGRP3, RASGRP4, RASSF1, RB1, RERG, RGL1, RGL2, RGL3, RGL4, RIT1, RIT2, RRAS, RRAS2, RSU1, SHOC2, SHTN1, SOS1, SOS2, SPRY1, SPRY2, SPRY3, SPRY4, SQSTM1, STAMBP,
SYDE1, SYDE2, SYNGAP1, TGFB2, TP53, USP50, USP8, WHR1, WNT4

Gene set: GOBP_RAS_PROTEIN_SIGNAL_TRANSDUCTION
Ras protein signal transduction
Exact source: GO:0007265
